ML162 Analog
Homo sapiens, Probes & Drugs

Targets (6):
- DNAB: biochemical pActivity 6.24
- HSF1 (heat shock transcription factor 1): cellular pActivity 6.16
- HTT (huntingtin): biochemical pActivity 4.45
- LMNA (lamin A/C): biochemical pActivity 4.6
- RAD51 (RAD51 recombinase): biochemical pActivity 6.7
- RORC (RAR related orphan receptor C): biochemical pActivity 6.1
